Organism: Canis lupus familiaris
Source: Gene Ontology annotations
Aspect: biological process
Evidence codes: IEA electronic annotation

Genes annotated directly (1):
- HDAC6 (histone deacetylase 6): involved in, IEA

GO term: polyubiquitinated misfolded protein transport
The directed movement of misfolded polyubiquitinated proteins in a cell, including the movement of proteins between specific compartments or structures within a cell.
Identifier: GO:0070845
Synonyms: polyubiquitylated misfolded protein transport
Parent terms: is a misfolded protein transport; is a polyubiquitinated protein transport
